Organism: Sus scrofa
Source: Gene Ontology annotations
Aspect: biological process
Evidence codes: IBA biological aspect of ancestor; IEA electronic annotation

Genes annotated directly (2):
- GGCX (gamma-glutamyl carboxylase): involved in, IEA
- FANCD2OS (FANCD2 opposite strand): involved in, IBA

GO term: negative regulation of testosterone biosynthetic process
Any process that stops, prevents, or reduces the frequency, rate or extent of testosterone biosynthetic process.
Identifier: GO:2000225
Parent terms: is a negative regulation of steroid biosynthetic process; is a negative regulation of small molecule metabolic process; is a regulation of testosterone biosynthetic process
Regulates: negatively regulates testosterone biosynthetic process
